Gene list: hsa-miR-4706
Species: Homo sapiens
Database: Harmonizome dataset TargetScan Predicted Conserved microRNA Targets
Link: http://www.targetscan.org/cgi-bin/targetscan/vert_70/targetscan.cgi?mirg=hsa-miR-4706
Set type: microRNA
Association: target gene-microRNA associations predicted using conserved miRNA seed sequences
Measurement: association by computational motif search

Genes (19):
PRCD, ANKRD52, HSPG2, ADGRL1, PEX5, NETO1, UBE2L3, HOXB8, SLC9A3, CNOT3, SH3BGRL3, HOXC10, RARA, CAMK2N2, ZNF385A, ZBTB7B, POU3F1, CLYBL, CTC1
